H3K27ac cortical plate mm9
Mus musculus, Enrichr library ENCODE Histone Modifications 2015

Set type: genes marked by a histone modification in a cell type, from ChIP-seq
Resource: http://genome.ucsc.edu/ENCODE/downloads.html

Genes (2000):
Rtl6, Gcc2, Lsm14b, Rybp, Med17, Dnmt3aos, Plin2, Mapk8, Naa20, Grk3, Gjc3, Vbp1, Rcan1, Cse1l, Qrich1, Trappc4, Erap1, Slc26a2, C130074G19Rik, Btbd8, Nsmaf, Ythdc2, Slc41a2, Kbtbd8, A630066F11Rik,
Mag, Sipa1l1, Spata7, Capn1, Tuba1a, Fdxacb1, Lamc1, Tceanc2, Urgcp, Chst10, 4933430I17Rik, Htr1f, Azin1, Lef1, Fhl4, 1110019D14Rik, Acot2, Gnpat, Mturn, L3hypdh, 4930509E16Rik, Slc25a3, Ddx31, Armc8, Cnnm2,
U05342, Nol7, Dstn, Arpc4, Ammecr1, Dsel, Spata17, Ccdc88a, Zfp114, Ebag9, Chaserr, Acap3, Glg1, Ube3b, Atp5mc3, Cyba, Rab9b, Twf1, Rpl21, Bcar3, Stx2, Rnpc3, A230056P14Rik, Chd4, Thap3,
Arl6ip4, Tcp1, Ss18, Mrps33, Acaa2, D16Ertd472e, Hic2, Cep162, Ccdc28b, Lysmd2, Snx27, Ubtd1, Sdha, AI593442, Dgka, Slc7a8, Antxr2, Resf1, Kpna3, Msmo1, Phlpp1, Coa8, Tfpt, Gtf2b, Tmem260,
Gsto2, Chp1, Rexo4, Senp1, Cyp51, Phf1, Atp5mj, Plpbp, Stxbp5, Cbr3, Hibch, Slc4a8, Zfp563, Itfg1, Ralgapa1, Zswim9, Gch1, Zfp938, Mtcp1, Flot1, Zfp868, Snhg12, Srarp, Fam227a, Ppan,
Ptgs2os, Wdr41, Cetn3, Cyp20a1, Smap2, Ttc39c, Sumo3, Utp4, Thoc2, BC023829, Gnaz, Cfl2, Bkgd, Borcs7, Polr1h, Unkl, Fads2, Rpn2, Ppp4r4, Cyyr1, BC026590, Vrk2, Frat1, Slc31a2, Zfp641,
Lcmt2, Rabif, Hint3, Kcnj12, Dhrs11, Fbxo8, Iah1, Psma4, AA414768, Psmd12, Ocel1, Nfia, Usf3, Il10rb, Pcdhga4, Klhl4, AI317395, Pih1d2, Tmem18, Zfp414, Lrrtm1, Tor1aip1, Pip5k1c, Cpne1, Glcci1,
Tnfsf12, Tspyl3, Ccdc92, Spcs1, Rbm15b, Ccdc166, Senp7, Ctc1, AI316807, Ube2r2, Pik3cg, Rccd1, Zup1, Fgd4, Gm16062, Kcnk4, Rfxap, Shoc2, Khdc4, Tatdn1, Crcp, Fam13b, Gm20257, Zik1, Cdh2,
Plpp7, Mkks, Spr, Rps23, Dyrk2, Zfp11, Yju2, Galnt17, Cep19, Mir125b-2, Ift25, Tmem267, Gpr45, Scn2b, Oxld1, Mlst8, Rc3h2, Smarcad1, Selenow, Pgls, Zc3h11a, Atxn7, Med11, Dym, Slc39a8,
Dvl2, Thsd1, Tpr, Ufl1, Zdhhc21, Ca4, Sv2a, Mcmbp, Ccdc71, Dnajc19, Rce1, Rb1cc1, Def8, Clock, Mir671, Sdcbp, Dek, H4c14, Sys1, Dusp22, Stx5a, Golim4, Tgfbrap1, Frs2, Chsy1,
Ubap2l, Gpx7, Sec14l5, Rbmx, Gpatch2, Ube2n, Fggy, Borcs6, Cpsf2, Tpgs2, Ap1m1, Nxf1, Galnt10, Srebf1, Klhl11, Rad9b, Pigp, Tmem200b, Dip2c, Lynx1, Fhit, Plppr5, Clasp1, Fbxo33, Med16,
Nin, Zfp13, Eeig1, Hadh, Ntn4, Bbx, Zfp865, Fam133b, Cep70, Usp10, Frmd3, Cpped1, Tmem14a, Ube2e3, Ccn1, Hcfc1r1, Slc35a3, Tyw3, Fbxw4, Ppp1ca, 2610306M01Rik, Carns1, AI504432, Zfp64, Trp53inp2,
Klf11, Krt9, Txnrd2, Ubiad1, Akr1a1, Stk39, Fbxl15, Lsm7, Zdhhc7, Ralyl, Rp9, Sugp1, Lrch1, D630045J12Rik, Phtf1, Pdia6, Mettl24, Mrps16, Gdi1, Hint1, Thoc6, Myh9, Abhd14a, Mpp1, Pgm2,
Gba2, Gm3230, Il17d, Ssr1, Rsrc2, Sgpp2, Kansl2, Aars1, Mtif3, Mettl18, Cbr4, Avl9, 4930528A17Rik, Spi1, Kif26b, Tars3, Rarb, Senp5, Kat5, Aldh9a1, Fcho2, Atg13, Cpq, C330013E15Rik, Mapk1ip1l,
Tom1, Arpc3, A430033K04Rik, Mrpl48, Snx2, 1810030O07Rik, Cd2ap, Simc1, Pfdn5, BC037704, 2310061I04Rik, Wdsub1, Slc25a18, Bdp1, Enpp4, Tpd52l2, Aldh4a1, Tcim, Zkscan6, Pdk2, Sigmar1, Rnf138, Pigo, 4931440J10Rik, Chd1l,
Robo1, Nup62, Litaf, Mtbp, Rpf1, Dnajc10, Omg, Brd7, Zic4, Hnrnpab, AI429214, Ppig, Sgms1os1, Gja6, Ppp2r3c, Fbxo7, Pdxk-ps, Slc16a1, Cenpo, Pex7, Cdan1, Tmem119, 2410002F23Rik, 4732491K20Rik, Glmn,
Grb14, Castor1, Fam3c, Cep41, Tyw5, Plcg1, 1110004F10Rik, Kdm1a, Tmbim6, D2hgdh, Cbx1, Mrps35, Usp7, Plxna3, Parp11, Rpl28, Nipbl, Frmd4a, Mtnap1, Crip2, Ago1, C630031E19Rik, Nudt8, Ttpal, Cggbp1,
Ccnj, Dpm1, Asap1, Rwdd2b, Zhx3, Rps20, Wdr12, Bpnt1, Nudt5, Dele1, Ankmy2, Trmo, Ccdc122, Sike1, Tceanc, Rpl8, Rnf141, Lrrfip1, Prpf38b, Gm15706, Rbm12, Slc25a38, Cert1, Gpc6, Dpy19l1,
3830408C21Rik, Trpc1, Shisa5, Adprm, Commd6, Tmem62, Gm9767, Cdc123, Ap3m1, Nr2f6, Cyp4x1, Ermp1, Ankrd10, Cfap263, 2210016L21Rik, 5830416I19Rik, Lrif1, Trmt2b, Nom1, Swsap1, Pcgf6, Idi1, Atg4b, Htr7, Rbm48,
Mocs3, Pick1, Mfn2, Sntb2, Cul7, Mir5100, Syncrip, Sgtb, Phka2, Galnt13, Utp3, H2ac4, Psmc6, Maob, A330035P11Rik, Zfp395, Ubap2, Ascc2, Metrnl, Ccdc62, Emc1, Gdap2, Lrrtm3, Zbtb45, Zfp266,
Zfp870, Pabir1, Sbno2, Psmb1, Thumpd1, Fkbp2, Gm5148, Rnf10, Ccne2, Kbtbd12, Pih1d1, Commd7, Tjp1, Dgkd, Hycc2, Nek6, Sobp, Thap6, Phf7, Htr5a, Scg5, Ubfd1, Polr3gl, Krcc1, Rpp25l,
Mical3, Iqcg, Rnf166, Slc30a5, Atp6v1h, Sh3bp4, Bltp1, Uqcc1, Zcchc14, Mir181b-1, Tmem140, Lrmda, Ppp6r1, Zfp605, Mrpl54, Tpgs1, Capn10, Sclt1, Rgp1, Birc3, 4632428C04Rik, Eid2, Zkscan8, Kat6a, B230119M05Rik,
Sbno1, Pop4, Pofut4, Zfp518a, Pdss1, Psmd6, Whamm, Map7d1, F8a, RAB1, Rab2a, Pcyt2, Morc2a, Cdnf, Dcun1d2, Guf1, Eef1b2, Scn2a, Trim28, Wnt10a, Map3k5, Zfp523, Gltp, Sema4b, Cwc22,
Appbp2, Pank4, Psme1, Aldh16a1, Psmc5, Nprl3, Socs4, Marchf10, Snrnp48, Ddx60, Mier1, Smc2os, Sptssa, Ptpn22, Cstf2, Snord55, Trim41, Rbpms, H2ac8, Spast, 4933432I09Rik, Cwc27, Il4i1, Siah2, Ccdc90b,
Meis1, Exosc3, Lcat, Smarcal1, Obi1, Scamp2, Glrx2, Unk, Bvht, Moap1, Hspa4l, Ccnt1, Fsaf1, Rufy1, Commd1, Ehmt2, Cops3, Tmem51, Zfp389, 1700101I11Rik, Ddx23, Gm5129, Elp6, Abhd16a, Agbl3,
Hdlbp, Cyp4f13, Cyb5b, Tmem51os1, Ift70b, Chm, Tmem209, Slc46a3, Supt16, Vps13c, Actr3b, Rcbtb1, Sfpq, Med28, Meaf6, Ift81, Idnk, Sart3, Zfp764l1, 2900060B14Rik, Igfbp3, Zfp91, Srxn1, Arap3, Degs1,
Atrn, Zfp383, Mre11a, Stpg2, Zfp267, Exo1, Orc6, Atp5mc2, Zfp248, Rev1, Rab34, Ncbp1, Uqcrfs1, Setmar, Sppl2a, Hdac2, Nrde2, Phpt1, Galc, Mir5132, Trub1, Sucla2, Rnf103, 1700113H08Rik, Prxl2a,
Zbtb21, Cnot11, Plekhh3, Ap1g1, Cdc16, Pim3, Rnf111, Tsacc, Bbs10, Cbx8, Cltb, Zfp668, Btbd17, Amph, Ncoa5, Fkbp1a, Pfdn2, Fcrl2, Minar2, Cfap298, Zfp810, H2ac15, Tor1b, Mir1897, Gimap5,
1700056E22Rik, Xk, Kcnk12, Zfp882, Snhg7, Mfap3, Rxylt1, Ubxn8, Slc7a4, 9530080O11Rik, Ndufb2, Tmem86a, Rgs19, A930007I19Rik, Gpr27, Rab4b, Plekhh1, Zfp866, Flcn, AW011738, Hyi, Sugp2, Cep120, Rev3l, Suds3,
Slc25a14, Srebf2, Dph6, A230001M10Rik, Golph3, Crlf2, Wbp4, Specc1l, Zfp408, Abhd17c, Rab27a, Kif5b, Spin4, Tmem8b, Tab1, Arsg, R74862, Rxrb, Sumo1, Dusp26, Gpr4, Fan1, Dhx30, Maip1, Cwf19l1,
Elf1, Usp1, Rad51, Kptn, Zswim5, Cnot3, Ipo13, Galnt1, Nrdc, Polr1a, AK129341, Asap2, Ppm1g, Taco1, Lrr1, Tbce, Vps36, A330049N07Rik, Rptor, Vps4a, Zfp457, Tmem204, Vps54, Dnaaf19, A630019I02Rik,
Nbn, Tspyl5, Me3, Chtf8, Mesd, Gripap1, Shcbp1l, Letm1, Zfp275, 2010320M18Rik, Pggt1b, Cbx5, Nhej1, BC096441, Cd48, Gabarap, Steap2, Topors, Lrrc27, Klhl18, Ndufs2, Zfp710, B930059L03Rik, Phospho2, Idh1,
Sox2ot, Acsl6, Scamp4, Ubqln2, Ipo5, Exosc10, Hps1, Pttg1ip, Far2, Zscan26, P2rx7, Eme1, Lrrk2, Rab11a, Dedd2, Srgap3, Cerk, Ubr5, Nhlrc1, Zc3h10, Myrip, Rsad1, Nemp2, Fem1b, Prr14,
St6galnac3, U2af1l4, Odf2l, Zyg11b, Actr1b, Plxnc1, 2310069G16Rik, Dhcr7, Zfx, Actr5, Ypel5, Rab10os, Prdx4, Faf2, Myo9a, Tkt, Crlf3, Arfgap2, Rnf6, Ubap1, Larp4b, Zfp941, Dctn6, 5730409E04Rik, Fbxl3,
Zfp354a, Ppp1r37, Nsun2, Zswim8, Cdc5l, Manea, Runx1t1, Atg2b, Bmper, Mettl14, Zfp473, Sall3, Epm2a, Cab39, Cdkl2, Pdap1, 1110038B12Rik, Ntaq1, Ptprg, Cnot6l, Stard3nl, Mmab, Hspa12b, Tnrc6c, Psmg1,
Mdh2, Foxl2, Pigyl, Gnpda1, Hdac10, Akap8l, Lgalsl, Vars1, Rnf144a, Ifitm7, Zc3hav1l, Aste1, Nr1h2, Il4i1b, Tmem64, Pak3, Mir99ahg, Eloc, Igf2r, Exoc6b, Ggnbp2, Magi2, Klhl32, Rnf217, Stn1,
Pi4kb, Gm5113, Pcsk7, Akap8, Gm19522, Bysl, Abcc6, Mtpap, 6430584L05Rik, Ptcd3, Kcnk2, Kpna4, Rheb, Thrsp, Smarce1, Fign, Coq7, Selenop, Poldip3, Gpr22, Ugcg, AI462493, Fen1, Zfp386, Aars2,
Wasf1, St3gal6, Ndufc1, Slc39a6, 4931419H13Rik, Vim, Eif4enif1, Uchl3, Hsd3b7, 2610008E11Rik, Ankfy1, Ksr2, Dnaja3, Papola, 2900005J15Rik, Synj1, Actrt3, Zc3h12b, Cers6, Naa16, Pigz, Tada2a, Mrpl42, Sec61a2, Arl6,
S100a10, Hadha, Nmnat3, Txlnb, Il6ra, 2410006H16Rik, 2010109A12Rik, Pop7, Csnk2a2, Tmem59, Pqbp1, Zfp704, Gng11, Zcchc17, Wac, Sstr3, Acox1, Cldn34c1, Fundc2, Uqcc2, Nckap1, Napg, Bbs2, Mirlet7i, Dedd,
Camsap2, Lrrc3b, Coil, Slitrk3, AW549877, Atrx, Plekhf2, Hnrnpd, Cdc73, Mir1893, Ube2d-ps, Psmg4, Zfp607b, Ube2m, Dclk2, Nebl, Mgat5, Slc24a4, Zfp521, Pkia, Rassf9, Zfp963, Tmem68, Rmi1, Cmc2,
Mterf3, Slc35b1, Zfp105, Gstcd, Aldh2, Ttll7, Kiz, Rims1, Mrgpre, Ndfip1, Snrnp35, Sncb, Gbe1, B3glct, Lmbrd1, Riok3, Cox11, Gm12359, Lair1, Zfp551, Lyl1, Tmem242, AU019823, E2f5, Lrfn5,
Slc25a36, Nup205, Pyroxd1, Chchd1, Htr4, Zfp873, Stk38, Krt222, Slc29a3, Ppp2r2b, Msra, Rps6ka5, Nod1, Mtmr1, Supt6, Mrtfb, Raly, Smdt1, Atg4c, Nudt16, Tor3a, Ino80c, Zfp770, Cdh22, Tdg,
Gal3st3, Diaph1, Nlgn1, Aimp1, Arhgap35, Mon1b, Snrpd1, Sir2l1, 1810044D09Rik, Lyrm2, Foxo6, Slc9a8, Penk, Insyn1, Silc1, Vti1a, Vasp, Slc22a17, Cul3, Tmem258, Klf9, Ptpn3, Pop5, H1f5, Dlat,
Pdha1, Entrep3, Tcp11l2, Zfp280c, Sub1, Ercc6, Cxxc5, Zfand5, Dag1, H1f1, Tpcn1, Ptpra, Bag2, Rps10, Mtx2, Itfg2, Nek1, Snx16, Nipa2, Gm9054, Snapc5, Mlxip, Srpk3, Commd3, Slc25a53,
Dennd4c, Ppp6r3, Nrg2, Gosr2, Eci1, Ifngr2, Nkain4, Ogdh, Vps25, Rnf135, Mir137, Cttn, Dmxl2, Lrrc14, Ttc8, Btd, AU040320, Atp5mg, Mir5114, Cdca4, Glb1l, Plin4, Map3k7, Dnajb6, Lactb2,
Sec61g, Tmem179, Cibar1, Mbtps1, Pnma1, Tln1, Phf14, Fap, 9430038I01Rik, Kpna6, Kmt2c, Polr3h, Polr2d, Tnrc6a, Slfn5, Apba2, Pdp2, Mir128-2, Armh3, Mrpl57, Ino80dos, Otud7b, Pipox, Tm9sf4, AI597479,
Trim27, Pnma8a, Lman2, Dgcr8, Slc25a27, Pak1ip1, Zdhhc20, Sfxn5, Adat3, Tmem87b, Sp2, Rtl8c, Ndufb5, Tmem196, Gyg1, Prox1, Lrpprc, 2310015A10Rik, Extl3, Btbd3, Gtpbp3, Rbm3os, Endod1, Brpf3, Appbp2os,
Haus2, Mmadhc, Ppp2r2a, Fndc3a, Spry4, Akirin2, Zfp133-ps, Sars2, Scaf8, Lsm12, Slc15a4, Emc9, Cpeb3, Rom1, A330023F24Rik, Zfp68, Atp6v1c1, Zbtb14, Clip1, Sema6a, Gm16897, Zfp619, Lrrc59, Ankub1, Tram1l1,
Psmd1, Pvt1, Zfp322a, Zfp784, Smim7, Trdmt1, Prkaa1, Zfp426, Cyp2u1, 3110001I22RIK, H6pd, Iqch, Armc6, Rrp1b, Ttc32, Mad2l2, Kctd16, Zfp712, Csnk1a1, Txlna, Rab3d, Gm5111, Eftud2, Acyp2, Pcmt1,
Elmod3, Ptprm, Zfhx3, Slc1a1, Pim1, Impa1, Mdga2, Uxs1, Pms1, Mdm4, Gabpb2, Mpzl3, Brf1, Stub1, Dtx4, Magee1, Nt5c, Ndufb7, Invs, Timm9, Cbll1, Mib1, 1700066M21Rik, C130060C02Rik, Tomm6,
Sec24a, Hps5, Aco1, Ddx19a, Snord49b, Kcnq5, Snapc2, Dnaaf9, Dmac2, Cog3, Grwd1, Fus, Adck1, Ttc17, Zfp410, Wfdc1, H13, Ddit4l, Ppp2r3a, Ugt1a7c, Nap1l3, Dchs1, Atf7ip, Vegfc, Naaa,
Gcn1, Akt1s1, Vps37c, Mlh3, Ccdc138, Rpl34, Uba2, Spata2, Cactin, St7, Fam187b, 2700049A03Rik, Far1, Hmox2, Snx3, Mir760, Amacr, Mrrf, Mpp3, Kdm4a, Atosb, Mrps34, Dhx9, Cox16, Zbed5-ps,
Atp5mk, Slc35b2, Txn2, Ctdsp2, Ermn, Cisd2, Dnajc1, Jrk, Msrb3, Snx17, Leprot, Tmem116, Agpat4, Luc7l, Ssh2, Arpin, Slc30a4, Exoc6, Tenm4, Cops7a, Prxl2c, BC020402, Ppp2r1a, Lysmd3, Bola1,
L3mbtl1, Lmln, Txndc9, Fbxw11, Brpf1, P2rx4, Tcaim, Ddx55, Oacyl, Lig3, Ptpro, Zcchc3, Tspan2, Rin2, Tifab, Fam89b, Troap, Lmtk2, Mir181a-1, Zscan21, Hps3, Gprasp3, Tmem67, Zbtb17, Akr1b10,
Clcn6, Jmjd4, Prepl, Dync1li1, Suz12, Tmem145, Zpbp2, Pet117, Tmem141, Rpl36al, Pdzd4, H2ac25, Zfp335, Iba57, Nsun4, Egflam, 1110038F14Rik, Gtf2a2, Pccb, Klhl8, Prkx, Pard6b, Copg2, Emd, Uaca,
Pax6os1, Ssh1, Arhgef18, Oxsr1, Lrrc63, Thtpa, Nsun6, Paqr4, Naca, Gigyf2, Lrrc57, Zranb2, Lsm2, Cpeb2, Srsf7, Ralgps1, Camta2, Rpl35a, Stt3b, Sdf4, Akap6, Cnst, Tnpo2, Dennd4a, Ssbp4,
Gm10638, Rnf113a1, Exosc8, Mir100hg, Tstd2, Rabl3, Slc25a1, Copa, Ring1, Zfp748, Mageb3, Tmem42, Gm10584, Gm15471, Dnajb4, Alyref2, Fam3a, Nhlrc3, Rragc, Slc16a6, Xpo6, Plscr3, Hexa, Hdx, Eif4h,
Kctd21, Arhgap42, Rab3ip, Ints13, Peg13, Fam228b, Fancf, Hexim2, Blcap, Rnf182, Casc3, Pcgf1, Alkbh5, Ptpdc1, Nmnat2, Srpk2, Lgr4, Pisd-ps2, Bco2, Uba6, Abcd3, Eno2, Clcc1, Ndc1, Taf9,
1110006O24Rik, Dlc1, Rpl32, Ice2, Tmem63c, Plpp5, Zfp787, Sltm, Ndufb3, Prpf39, Sephs2, Tspan13, Tmem150a, Fkbp3, Polr3f, Tgoln1, Mmp16, Rpap2, Rtn4ip1, Nagk, Cmtm5, Edem3, Rps14, Tmem128, Gga3,
Upf3a, Snx5, Selenoo, Atp11c, Cntrl, Ripk2, Rilpl2, Cyb5d2, Ptges3l, Vcpkmt, Ogdhl, Marchf7, Snap91, Zfp52, Gm15663, Slco4c1, Ankrd9, Elp1, Ube3d, 4921504E06Rik, Cdyl2, Ing3, 2810025M15Rik, Slc25a46, Pals1,
P2ry12, Kdm5c, Snx4, Megf10, Sfswap, Pdcd7, Nek7, Tie1, Sh3tc1, Sgf29, Ggnbp1, Myo5a, Btbd9, Coa7, Nup210, A930005H10Rik, Atf7, Paip1, Fip1l1, Xpo1, Taf5l, Olfml2b, Slc9d1, C87436, Trip11,
Zfp40, Ndufa2, Phactr4, Nxpe3, Tmub1, Nudcd3, Top2b, Dusp3, Znrf2, 5730455P16Rik, Clstn2, Ankrd28, Ift57, Cipc, Plekha7, Tll1, Fam171b, BC027231, Tmed8, Ppil1, Poglut1, Marchf11, Chd2, Tsc1, Mrps11,
Slc35d2, Syt12, Bckdk, Fmnl1, Usp27x, Ndufs1, Ypel4, C2cd5, Prtg, Ppp4c, Spart, Rab1b, Pros1, Pgap3, Nipal2, Zyx, Timp4, Fez2, Tek, Mrpl11, Fam199x, Prkar1a, Rbsn, Bag6, AY074887,
Nt5dc1, Alas1, Ccdc85b, Fig4, Vps51, Snord58b, Gemin8, Arih1, Gga2, Wiz, Zfp407, Arf2, Fahd1, Wscd1, Klf8, Ubtd2, Coq9, Patj, Vps52, Idh2, Wasf3, Mtrf1, Idh3g, LHFP, BC005561,
Mpped2, Paip2, Slc35a2, Grik3, E2f6, Hmbs, Oprd1, Hint2, Pak2, Tardbp, Gulp1, Hectd1, Fut9, BC053749, Rora, Snx21, Eed, Mrpl27, Sem1, Miga1, Churc1, Tdg-ps2, Sdhaf4, Arid3a, Rpain,
Hs1bp3, Mrpl15, Rtn4rl1, Mblac1, H4c2, Rps27a, Ss18l2, Casd1, Syt14, Fh1, Echdc1, Tuba8, Aldh5a1, Prkn, Bckdha, Nr4a2, Tm2d1, Tmie, Ascc3, Dcun1d1, Gnptg, Eva1c, Qser1, Osgep, Atp5f1e,
Snap47, Atxn7l3b, Spag1, Tbc1d20, Creld1, Mapkapk5, Ccdc149, Adipor1, Strn, Banf1, Sema6d, BC003331, Hhat, Rsrp1, Ndst2, Ubl3, Adnp2, Gm17769, Rai2, Dhx15, E430016F16Rik, Pde8b, Tut4, Unc50, Ddx59,
Hilpda, Mthfd2l, Rnf168, Mcur1, Sh3bgrl2, Tex2, Zdhhc1, Taf8, Pon2, Rab11fip2, 1700120C14Rik, Noazfp, Hr, Dcps, Dusp4, Snx15, Cdk4, 4933421O10Rik, G530011O06Rik, Mcat, Clk4, Aven, Chordc1, Sash1, Slc4a3,
Lzts3, Taok1, Robo4, Zfp422, Wdfy3, Anapc4, Bnip3l, Pan2, Sult1a1, Naglu, Apc, Unc79, Mysm1, Nr1h3, Sumo2, Alg14, Iws1, 1810021B22Rik, Mindy2, Lrrc8a, Gm20597, Wasf2, Lyst, Tubgcp5, Cs,
Hsd17b8, Trmt10a, Hp1bp3, Usp3, Mir3058, Snw1, Drg1, Abcb10, Trmt1l, Abcb7, Mctp1, Marchf8, 4933417D19Rik, Gm14634, Zbtb33, Psmg2, Gpatch1, Epb41l4aos, Ythdc1, Irf2bp1, Gabarapl1, Lamb2, Snord104, Enox2, Zc3h12c,
Nmt2, 1110059G10Rik, Thumpd2, Adgrl1, Ap1b1, Nkx2-2os, Hyal1, Tmem50a, Psph, Lemd2, Itm2b, Golga3, Gna15, Gga1, Myo1e, Fbxl12os, Hdhd2, 1110059E24Rik, Mcrs1, Otud5, Sh2b3, Sdr39u1, 4930404I05Rik, Trim3, Sdf2,
Rnf187, Dagla, Dnaja2, 4930599N23Rik, Gm10432, Fam53a, Kpnb1, Agpat5, Mtmr10, Rpp14, Hdac8, Rasal2, Napa, Cul2, 9230116N13Rik, Suclg1, Tomm34, Spry1, Cavin3, Adamts3, Mir762, Phc1, Taf2, Wdr83, Ldhd,
Tmem143, Idh3a, Zmynd12, Pdk4, Cox4i1, Scamp5, Tmem185b, Gm13293, Dtd2, Mir344b, Endov, Inpp5b, 4632427E13Rik, Ywhaq, Nanos1, Gm10549, Nck1, Fbh1, Snx9, Stamos, Ganab, Capns1, Tceal3, Bltp2, Skp1,
Gsr, Cdh6, Mrps7, Coro2b, Camk2n2, Amer1, Cdk5rap1, Hmg20a, Dync1li2, Mapk1ip1, Ces1a, Mrps5, 2500004C02Rik, Dse, Bag5, Grm7, Il13ra1, Zbtb16, BC005764, Dpp8, Ccnh, Csnk1d, Sptb, Uros, Phka1,
Gtf2a1, H2az2, Bcat2, Hk1os, Tmco4, Ssh3, Rttn, Zfp446, H2ac6, Cep57l1, 1700001G11Rik, Gsta4, Cacfd1, Zfp385b, Dscam, Gmeb2, Pdxk, Dglucy, Rdh13, Mrpl58, Nup85, Camkv, Stam, Tacc3, Dnajb14,
Ewsr1, Mff, Brcc3, B4galt7, Ngly1, Myl12a, Zkscan4, Htatsf1, Sgsm3, Pbld2, Psd3, Smg6, Hddc2, Gnptab, 4930465K10Rik, 2610035F20Rik, Zfp12, Ppp1r35, 0610039K10Rik, Trabd2b, Nfs1, Tent4b, Serpinb9, Sirpa, Wdr44,
Zfp229, Alg9, Dctn1, Snapin, Vgf, Arcn1, Laptm4b, Lims2, Edc3, Lekr1, Opa3, Rabep2, Madd, Zfp82, Pcid2, Acot1, Copb1, Smad1, Kat14, Clhc1, Snph, Eef1akmt2, Cnbd2, Sorcs2, Medag,
Pole4, Polr3b, Naa38, Zfp467, 5730405O15Rik, Cep20, Leng8, 0610040F04Rik, Snhg8, Rpl5, Rnaseh2b, Rbck1, Sec61b, Sat2, Gnb1l, Cox7b, Crat, Khdrbs1, Rchy1, Ctr9, Mtx1, Srsf10, Runx2, Pgap6, Zfp945,
Gstp1, Pde1b, Trappc6b, Pom121, Mrpl2, Plekha1, Psmb4, Rpl4, Rab39b, Adam22, Plaa, Gabpb1, Eef1d, Atg12, Scarb1, Ppp1r14c, Fkbp4, Vopp1, Fam98b, Carf, Dnajc2, Hs3st1, Armcx4, Ascc1, Ocrl,
Myo19, Adamts10, Atxn10, Jade2, Mlph, Tmed7, Pdlim7, Stk35os1, Gm14379, Zfp9, Ccdc22, Vrk3, G6pdx, Smim10l2a, Trmt11, Tzmp1, Ahdc1, Apool, Slx4ip, Fam174c, Wipi1, Ctsd, Tecpr2, Bend6, Rnf144b
